Organism: Homo sapiens
Source: Enrichr library Rummagene kinases
Set type: gene sets mined from supplementary tables of open-access papers
Resource: https://rummagene.com/

Genes (193):
ABCC3, ABCG1, ABRAXAS1, ACSF2, ACSL1, ACTA2, ADPRM, AGO4, AKR1C1, AKR1C2, AKR1C3, AKR1C4, ANXA9, ASNS, ASS1, ATF4, ATXN1, BAIAP2L1, BDKRB2, BNIPL, BTG2, BTN2A1, BTN2A2, BTN2A3P, CALCOCO1,
CAPN2, CCDC186, CCNB1IP1, CCNG1, CD44, CD55, CDKL2, CEACAM1, CEACAM5, CEACAM6, CEACAM7, CEP295NL, CEP57, CHAC1, CHD2, CHST11, CLDN4, CLEC7A, CLGN, CLIC4, CORO2A, CREB5, CREBRF, CSNK2A2, CYP1A1,
DBP, DDIT3, DDIT4, DIAPH2, DRAM2, DTNA, DUSP10, DYRK1B, EDA2R, EID3, EIF4A2, ELF5, ENPP5, ENTPD1, EPAS1, EPHA4, ERMP1, ERN1, FAM171B, FBXL2, FBXL20, FOXN3, GABARAPL1, GABARAPL3, GDF15,
GDPD1, GPNMB, GPR137B, GPR37L1, GPX8, GRIP1, GSN, HBP1, HDAC5, HERPUD1, HMOX1, HNMT, HYKK, IGBP1, IGBP1C, IRF2BP2, JMY, JUND, KDM5B, KDM7A, KLF7, KLHL24, LAMC1, LCP1, LDAF1,
LETMD1, LMBRD1, MAP1B, MAP1LC3B, MAP1LC3B2, MBNL2, ME1, MR1, MXI1, NOA1, NOVA1, NPC2, NR1D1, NTN4, NUPR1, OGA, OPTN, PCDH1, PCK2, PCMTD1, PDE9A, PER3, PGM5, PHF21A, PHGDH,
PLD1, PLXDC1, PNRC1, PRSS8, PSAT1, PSG1, PSG3, PSG4, PSG6, PSG7, PSG8, PSG9, PTCH1, QPRT, RAB29, RAP1GAP, RFX3, RHOC, RHOQ, RNF152, RRAGD, S100A14, SBF2, SEL1L3, SELENOP,
SENP7, SESN1, SLC35D2, SLC43A1, SLC46A3, SLC48A1, SLC49A4, SLC6A9, SLC7A11, SPRY1, SYF2, TCP11L2, TMC4, TMPRSS13, TMPRSS2, TP53INP1, TPCN1, TPP1, TSPAN31, TTC39B, UCP2, UGT2B10, UGT2B11, UGT2B15, UGT2B17,
UGT2B28, UGT2B4, UGT2B7, ULBP1, ULBP2, ULBP3, VAT1, VEGFA, WSB1, YPEL2, YPEL3, YPEL5, ZFAND1, ZFAND3, ZMAT3, ZNF217, ZNF277, ZNF516

Gene list: PMC8933915-12935 2022 2542 MOESM1 ESM.xlsx-MCF-7-MET Vs MCF-7 CTR-Unnamed 13 MET
Study: PMC8933915
